Gene list: Butterfly-Shaped Pigmentary Macular Dystrophy
Species: Homo sapiens
Database: Harmonizome dataset DisGeNET Gene-Disease Associations
Link: https://www.disgenet.org/browser/0/1/0/C4511237
Set type: disease
Association: gene-disease associations curated from genetic association studies
Measurement: genetic association by data aggregation from genome-wide association and other genetic association studies

Genes (7):
CTNNA1, CYP4V2, HTRA1, OTX2, PRPH, PRPH2, TST
